IFI27L2 (Homo sapiens): relations recorded in curated interaction databases

IFI27L2 interacts with CELF1 (IntAct) [PMID 31413325]; HNF4A (BIND) [PMID 14988562]; TFAP2A (IntAct) [PMID 24835590]; TFAP2C (IntAct) [PMID 24835590].